positive regulation of epidermis development
Xenopus laevis, Gene Ontology annotations

Any process that activates or increases the frequency, rate or extent of epidermis development.

Identifier: GO:0045684
Synonyms: positive regulation of epidermal development; up regulation of epidermis development; up-regulation of epidermis development; upregulation of epidermis development
Parent terms: is a regulation of epidermis development; is a positive regulation of developmental process
Regulates: positively regulates epidermis development
Child terms with annotated genes: positive regulation of epidermal cell differentiation (1)
Aspect: biological process
Evidence codes: IMP mutant phenotype

Genes annotated directly (1):
- elapor2.L (endosome-lysosome associated apoptosis and autophagy regulator family member 2 L homeolog): acts upstream of or within, IMP PMID:21177533

Further genes annotated to more specific terms (1):
- ventx1.L (VENT homeobox 1 gene 1 L homeolog)
